# SRCIN1

Organism: Homo sapiens
Source: miEAA, miRTarBase mature

microRNAs (71):
hsa-miR-1238-3p, hsa-miR-1249-5p, hsa-miR-1290, hsa-miR-1321, hsa-miR-149-3p, hsa-miR-150-5p, hsa-miR-1908-5p, hsa-miR-1914-3p, hsa-miR-2116-3p, hsa-miR-24-3p, hsa-miR-3126-5p, hsa-miR-3156-3p, hsa-miR-3180-5p, hsa-miR-3191-3p, hsa-miR-346, hsa-miR-3664-3p, hsa-miR-374a-5p, hsa-miR-3934-3p, hsa-miR-3937, hsa-miR-4283, hsa-miR-4301, hsa-miR-4437, hsa-miR-4510, hsa-miR-4640-5p, hsa-miR-4685-5p,
hsa-miR-4706, hsa-miR-4713-5p, hsa-miR-4716-3p, hsa-miR-4726-5p, hsa-miR-4728-5p, hsa-miR-4739, hsa-miR-4749-5p, hsa-miR-4756-5p, hsa-miR-4779, hsa-miR-4781-5p, hsa-miR-486-3p, hsa-miR-5090, hsa-miR-5194, hsa-miR-532-3p, hsa-miR-542-5p, hsa-miR-6127, hsa-miR-6129, hsa-miR-6130, hsa-miR-6133, hsa-miR-663a, hsa-miR-665, hsa-miR-670-3p, hsa-miR-6731-5p, hsa-miR-6738-5p, hsa-miR-6746-5p,
hsa-miR-6775-5p, hsa-miR-6780a-3p, hsa-miR-6785-5p, hsa-miR-6787-5p, hsa-miR-6794-5p, hsa-miR-6797-5p, hsa-miR-6823-5p, hsa-miR-6834-5p, hsa-miR-6837-5p, hsa-miR-6846-5p, hsa-miR-6848-5p, hsa-miR-6875-5p, hsa-miR-6881-3p, hsa-miR-6883-5p, hsa-miR-6895-5p, hsa-miR-7113-5p, hsa-miR-744-5p, hsa-miR-8085, hsa-miR-873-5p, hsa-miR-877-3p, hsa-miR-92b-5p
